microRNA set: ZNF75A
Species: Homo sapiens
Database: miEAA, miRTarBase mature

microRNAs (31):
hsa-miR-1228-3p, hsa-miR-122b-5p, hsa-miR-1236-5p, hsa-miR-25-3p, hsa-miR-32-5p, hsa-miR-33b-3p, hsa-miR-3606-3p, hsa-miR-363-3p, hsa-miR-367-3p, hsa-miR-371a-3p, hsa-miR-371b-3p, hsa-miR-4293, hsa-miR-4325, hsa-miR-4473, hsa-miR-4480, hsa-miR-4504, hsa-miR-4671-3p, hsa-miR-4765, hsa-miR-508-5p, hsa-miR-513a-3p, hsa-miR-513c-3p, hsa-miR-515-3p, hsa-miR-519e-3p, hsa-miR-590-3p, hsa-miR-6512-3p,
hsa-miR-6720-5p, hsa-miR-6849-3p, hsa-miR-766-3p, hsa-miR-7703, hsa-miR-92a-3p, hsa-miR-92b-3p
